Organism: Homo sapiens
Source: Harmonizome dataset Pathway Commons Protein-Protein Interactions
Set type: interacting protein
Association: protein-protein associations from low-throughput or high-throughput protein-protein interaction data
Measurement: association by data aggregation

Genes (90):
- ABCC3 (ATP binding cassette subfamily C member 3)
- ABHD16A (abhydrolase domain containing 16A, phospholipase)
- ACER3 (alkaline ceramidase 3)
- ACO2 (aconitase 2)
- ACTG1 (actin gamma 1)
- ACTG2 (actin gamma 2, smooth muscle)
- AGR2 (anterior gradient 2, protein disulphide isomerase family member)
- AIFM1 (apoptosis inducing factor mitochondria associated 1)
- ALDOA (aldolase, fructose-bisphosphate A)
- ANKRD40 (ankyrin repeat domain 40)
- ANXA2 (annexin A2)
- ANXA6 (annexin A6)
- APRT (adenine phosphoribosyltransferase)
- ARAF (A-Raf proto-oncogene, serine/threonine kinase)
- ASS1 (argininosuccinate synthase 1)
- CAB39L (calcium binding protein 39 like)
- CAPN5 (calpain 5)
- CIAO1 (cytosolic iron-sulfur assembly component 1)
- CIAO2B (cytosolic iron-sulfur assembly component 2B)
- CKAP4 (cytoskeleton associated protein 4)
- CKB (creatine kinase B)
- CLIC1 (CLIC family member 1)
- COPA (coat protein complex I subunit alpha)
- CTSB (cathepsin B)
- CUTA (cutA divalent cation tolerance homolog)
- DDX47 (DEAD-box helicase 47)
- DES (desmin)
- EEF1G (eukaryotic translation elongation factor 1 gamma)
- EEF2 (eukaryotic translation elongation factor 2)
- EIF2A (eukaryotic translation initiation factor 2A)
- ELP1 (elongator acetyltransferase complex subunit 1)
- ELP2 (elongator acetyltransferase complex subunit 2)
- ELP3 (elongator acetyltransferase complex subunit 3)
- ELP4 (elongator acetyltransferase complex subunit 4)
- ELP5 (elongator acetyltransferase complex subunit 5)
- EXOC3 (exocyst complex component 3)
- FBXO32 (F-box protein 32)
- FCGBP (Fc gamma binding protein)
- FLNB (filamin B)
- FLNC (filamin C)
- GABARAP (GABA type A receptor-associated protein)
- GSTP1 (glutathione S-transferase pi 1)
- H3C15 (H3 clustered histone 15)
- H3C2 (H3 clustered histone 2)
- H4C6 (H4 clustered histone 6)
- HSD17B3 (hydroxysteroid 17-beta dehydrogenase 3)
- IGKC (immunoglobulin kappa constant)
- IL20RA (interleukin 20 receptor subunit alpha)
- IWS1 (interacts with SUPT6H, CTD assembly factor 1)
- LGALS4 (galectin 4)
- MAP2K6 (mitogen-activated protein kinase kinase 6)
- MLH1 (mutL homolog 1)
- MUC2 (mucin 2, oligomeric mucus/gel-forming)
- MYL6 (myosin light chain 6)
- NCF4 (neutrophil cytosolic factor 4)
- NDFIP2 (Nedd4 family interacting protein 2)
- NDRG1 (N-myc downstream regulated 1)
- NDUFS8 (NADH:ubiquinone oxidoreductase core subunit S8)
- NONO (non-POU domain containing octamer binding)
- NRF1 (nuclear respiratory factor 1)
- NT5C3B (5'-nucleotidase, cytosolic IIIB)
- PARP12 (poly(ADP-ribose) polymerase family member 12)
- PARVA (parvin alpha)
- PLPP2 (phospholipid phosphatase 2)
- PMS2 (PMS1 homolog 2, mismatch repair system component)
- PTGDS (prostaglandin D2 synthase)
- PTP4A2 (protein tyrosine phosphatase 4A2)
- PTPRH (protein tyrosine phosphatase receptor type H)
- RAD23B (RAD23 nucleotide excision repair protein B)
- RAPGEFL1 (Rap guanine nucleotide exchange factor like 1)
- RPS16 (ribosomal protein S16)
- RPS2 (ribosomal protein S2)
- RPS5 (ribosomal protein S5)
- RRBP1 (ribosome binding protein 1)
- SEC61A1 (SEC61 translocon subunit alpha 1)
- SELENBP1 (selenium binding protein 1)
- SERPINF1 (serpin family F member 1)
- SLC25A23 (solute carrier family 25 member 23)
- SPTAN1 (spectrin alpha, non-erythrocytic 1)
- SQSTM1 (sequestosome 1)
- STAP2 (signal transducing adaptor family member 2)
- TAGLN (transgelin)
- TMSB4X (thymosin beta 4 X-linked)
- TPRG1L (tumor protein p63 regulated 1 like)
- TRIM23 (tripartite motif containing 23)
- TXN2 (thioredoxin 2)
- UBC (ubiquitin C)
- VAMP8 (vesicle associated membrane protein 8)
- VPS51 (VPS51 subunit of GARP complex)
- ZER1 (zyg-11 related cell cycle regulator)

Gene set: ELP6
elongator acetyltransferase complex subunit 6.  (NCBI Entrez Gene Database, 54859)
Link: http://www.ncbi.nlm.nih.gov/gene/54859
